Organism: Homo sapiens
Source: Harmonizome dataset DisGeNET Gene-Disease Associations
Set type: disease
Association: gene-disease associations curated from genetic association studies
Measurement: genetic association by data aggregation from genome-wide association and other genetic association studies

Genes (7):
PAX6, ZFHX4, COL25A1, TRIO, VIP, WT1, DNA2

Set: Congenital Ptosis
A ptosis characterized by eyelid drop present at birth. (Human Disease Ontology, DOID_0060261)
Link: https://www.disgenet.org/browser/0/1/0/C0266573
